Gene signatures from one study
Organism: Homo sapiens
Source: MSigDB 2026.2.Hs, chemical and genetic perturbations
Publication: Wagner KW et al., PMID 17767167
Datasets: GSE8332

Apo2L/TRAIL stimulates cancer cell death through the proapoptotic receptors DR4 and DR5, but the determinants of tumor susceptibility to this ligand are not fully defined. mRNA expression of the peptidyl O-glycosyltransferase GALNT14 correlated with Apo2L/TRAIL sensitivity in pancreatic carcinoma, non-small-cell lung carcinoma and melanoma cell lines, and up to 30% of samples from various human malignancies showed GALNT14 overexpression. RNA interference of GALNT14 reduced cellular Apo2L/TRAIL sensitivity, whereas overexpression increased responsiveness. Biochemical analysis of DR5 identified several ectodomain O-(N-acetyl galactosamine-galactose-sialic acid) structures. Sequence comparison predicted conserved extracellular DR4 and DR5 O-glycosylation sites; progressive mutation of the DR5 sites attenuated apoptotic signaling. O-glycosylation promoted ligand-stimulated clustering of DR4 and DR5, which mediated recruitment and activation of the apoptosis-initiating protease caspase-8. These results uncover a new link between death-receptor O-glycosylation and apoptotic signaling, providing potential predictive biomarkers for Apo2L/TRAIL-based cancer therapy.

WAGNER_APO2_SENSITIVITY
Genes whose expression most significantly correlated with cancer cell line sensitivity to the proapoptotic ligand APO2. Source: Table 1aS, 1bS.
26 genes: GALNT2, FUT8, GALNT13, GALNT9, GALNT1, GALNT15, GALNT14, GALNT16, GALNT12, GALNT3, GALNT11, POFUT4, POFUT1, FUT4, GALNT8, FUT9, GALNT10, FUT3, GALNTL5, GALNT6, FUT6, FUT2, POFUT3, FUT5, FUT7, GALNT5
